Organism: Homo sapiens
Source: miEAA, miRWalk Pathways mature

microRNAs (103):
hsa-let-7a-5p hsa-let-7b-5p hsa-let-7d-5p hsa-miR-1-3p hsa-miR-100-5p hsa-miR-101-3p hsa-miR-103a-3p hsa-miR-106a-5p hsa-miR-106b-5p hsa-miR-107 hsa-miR-10a-5p hsa-miR-1180-3p hsa-miR-122-5p hsa-miR-1226-3p hsa-miR-124-3p hsa-miR-125a-5p hsa-miR-125b-5p hsa-miR-126-3p hsa-miR-126-5p hsa-miR-1260b hsa-miR-128-3p hsa-miR-130a-3p hsa-miR-133a-3p hsa-miR-140-3p hsa-miR-141-3p
hsa-miR-143-3p hsa-miR-145-5p hsa-miR-148b-3p hsa-miR-155-5p hsa-miR-15a-5p hsa-miR-15b-5p hsa-miR-16-5p hsa-miR-17-3p hsa-miR-17-5p hsa-miR-181a-5p hsa-miR-183-5p hsa-miR-186-5p hsa-miR-192-5p hsa-miR-193b-3p hsa-miR-196a-5p hsa-miR-197-3p hsa-miR-199a-3p hsa-miR-19b-3p hsa-miR-200a-3p hsa-miR-205-5p hsa-miR-20a-5p hsa-miR-21-5p hsa-miR-214-3p hsa-miR-215-5p hsa-miR-222-3p
hsa-miR-23a-3p hsa-miR-24-2-5p hsa-miR-24-3p hsa-miR-26b-5p hsa-miR-27b-3p hsa-miR-28-5p hsa-miR-296-3p hsa-miR-298 hsa-miR-29a-3p hsa-miR-29b-3p hsa-miR-29c-3p hsa-miR-30a-5p hsa-miR-30c-5p hsa-miR-31-5p hsa-miR-320a-3p hsa-miR-320b hsa-miR-324-3p hsa-miR-328-3p hsa-miR-331-3p hsa-miR-335-5p hsa-miR-339-5p hsa-miR-33a-5p hsa-miR-342-3p hsa-miR-34a-5p hsa-miR-3620-3p
hsa-miR-373-3p hsa-miR-375-3p hsa-miR-421 hsa-miR-423-3p hsa-miR-425-3p hsa-miR-454-3p hsa-miR-483-5p hsa-miR-484 hsa-miR-500a-5p hsa-miR-505-3p hsa-miR-505-5p hsa-miR-520c-3p hsa-miR-532-3p hsa-miR-562 hsa-miR-615-3p hsa-miR-652-3p hsa-miR-7-5p hsa-miR-744-5p hsa-miR-766-3p hsa-miR-769-5p hsa-miR-877-5p hsa-miR-9-5p hsa-miR-92a-3p hsa-miR-92b-3p hsa-miR-93-3p
hsa-miR-93-5p hsa-miR-96-5p hsa-miR-99a-5p

microRNA set: P00003 Alzheimer disease amyloid secretase pathway
